Organism: Homo sapiens
Source: miEAA, NPInter mature

microRNAs (23):
hsa-miR-186-3p, hsa-miR-4735-5p, hsa-miR-744-3p, hsa-miR-558, hsa-miR-204-5p, hsa-miR-18a-3p, hsa-miR-370-3p, hsa-miR-138-2-3p, hsa-miR-18b-5p, hsa-miR-324-3p, hsa-miR-142-3p, hsa-miR-5590-3p, hsa-miR-338-3p, hsa-miR-195-3p, hsa-miR-16-2-3p, hsa-miR-1207-3p, hsa-miR-656-3p, hsa-miR-3065-3p, hsa-miR-29b-2-5p, hsa-miR-224-3p, hsa-miR-22-3p, hsa-miR-4311, hsa-miR-2116-3p

microRNA set: EYA4
